congenital muscular dystrophy-dystroglycanopathy type A10
Xenopus tropicalis, Alliance of Genome Resources disease annotations

A congenital muscular dystrophy-dystroglycanopathy type A that has material basis in homozygous or compound heterozygous mutation in RXYLT1 on 12q14.2.

Identifier: DOID:0111239
Synonyms: Congenital muscular dystrophy-dystroglycanopathy with brain and eye anomalies, type A10; MDDGA10; Muscular Dystrophy-Dystroglycanopathy (congenital with brain and eye anomalies), Type A, 10
Parent terms: is a congenital muscular dystrophy-dystroglycanopathy type A
Evidence codes: IEA electronic annotation

Associated genes (1):
- rxylt1 (ribitol xylosyltransferase 1): implicated via orthology, IEA based on RXYLT1 (Hsa)
